Pathway: mevalonate pathway
Species: Homo sapiens
Database: Biocyc, Enrichment Map gene sets
Identifier: PWY-922

Genes (10):
ACAT1, ACAT2, HMGCR, HMGCS1, HMGCS2, IDI1, IDI2, MVD, MVK, PMVK
